Organism: Danio rerio
Source: Gene Ontology annotations
Aspect: cellular component
Evidence codes: IDA direct assay

Genes annotated directly (1):
- znf711 (ZFX family zinc finger ZNF711): located in, IDA PMID:19117036

GO term: vitelline envelope
A glycoprotein-based structure that lies outside the plasma membrane and surrounds the egg before fertilization.
Identifier: GO:0060388
Parent terms: is a egg coat
